Compound: bambuterol
Species: Homo sapiens
Database: DrugCentral

Targets (4):
- ADRB2 (adrenoceptor beta 2): gpcr
- BCHE (butyrylcholinesterase): inhibitor; pIC50 8.5; enzyme
- ACHE (acetylcholinesterase (Yt blood group)): pKi 3.25; enzyme
- CYP2D6 (cytochrome P450 family 2 subfamily D member 6 (gene/pseudogene)): pIC50 5.699; enzyme
